cerebral cavernous malformation 2
Mus musculus, Alliance of Genome Resources disease annotations

A cerebral cavernous malformation that has material basis in mutation in the CCM2 gene on chromosome 7p13.

Identifier: DOID:0060670
Synonyms: CCM2; CCM2-related condition; CCM2-related disorders; cerebral cavernous malformations 2
Parent terms: is a autosomal dominant disease; is a intellectual disability; is a Familial Cerebral Cavernous Malformation; is a Micrognathism
Evidence codes: IEA electronic annotation; TAS traceable author statement

Associated genes (1):
- Ccm2 (cerebral cavernous malformation 2): implicated, TAS PMID:21490399; TAS (Ccm2<tm2.1Sbn>) PMID:21596842; TAS PMID:21859843; 1 more | implicated via orthology, IEA based on CCM2 (Hsa)

Shown not to apply (1):
- Ccm2 : not implicated, TAS (Ccm2<tm1Etl>) PMID:19259391; TAS (Ccm2<tm2.1Sbn>) PMID:21596842
